NCIH1563
Homo sapiens, Harmonizome dataset CCLE Cell Line Gene Mutation Profiles

disease: adenocarcinoma; non-small cell lung cancer (Cell Line Ontology, CLO_0008000)

Set type: cell line
Association: gene-cell line associations by mutation of gene in cell line
Measurement: gene mutation by hybrid capture sequencing

Genes (135):
AAK1, ACACA, ADAM28, ADCK1, ADGRG4, AFDN, AKAP12, AKAP4, AKAP9, ALPK2, APBB1IP, ARFGEF1, ARID1A, ASPH, ASPSCR1, ATP8B1, BAK1, BCR, BRCA1, BTG1, CDX2, CEP43, CHD1, CLK2, CLTC,
CLTCL1, CNTRL, COQ8A, CSNK1G1, CSNK2A1, DDX6, DICER1, DIP2C, DLC1, DMPK, DNAH8, EDN1, EIF2AK4, EIF4E, EPHA6, EPHB6, ERBB2, FANCD2, FGFR3, FLI1, FMN2, FN1, FZD1, GATA2, GLI2,
GOLGA5, GRIA3, GUCY2C, H4C9, HEPH, HERC2, HIF1A, IGF1R, ILK, ISG15, ITPR2, JAK1, JUNB, KAT6B, KLK7, KSR1, LRP1B, MAML3, MAP3K1, MAP3K14, MAPKAPK3, MCL1, MCM3AP, MECOM, MLLT10,
MLLT3, MSH6, MUSK, MYH1, MYH11, MYLK3, NCAM1, NCOA3, NEK1, NEK3, NFIA, NFKB2, NOTCH4, NR1H2, NTRK3, NUAK1, NUP214, NUP98, OLFM4, OR2L13, PAX3, PDGFB, PDGFRA, PIK3R4, PLD1,
PRKCG, PRKDC, PSENEN, PTK6, PTPRT, RAD51B, REM1, RET, RIMS2, RPS6KA5, RPS6KL1, SACS, SIK3, SS18, STAT6, STK11, STK17A, STK25, STKLD1, TENM1, TG, TGFB2, TGS1, TMEM123, TNNI3K,
TNRC6B, TRPM6, TRPS1, TTN, UBE3B, UBR5, VEGFC, VPS13B, WLS, ZAP70
